cloacal structures protrude
Caenorhabditis elegans, WormBase phenotype annotations

Any of the contents that comprise the epithelial chamber that links the genital and alimentary tracts to the exterior via the anus extend into the external environment through the cloacal opening.

Identifier: WBPhenotype:0000344
Parent terms: is a cloacal morphology variant

Genes whose perturbation gives this phenotype (1):
- egl-2 (Potassium voltage-gated channel protein eag): (allele) WB:WBVar00089679
